ZMAT1 (zinc finger matrin-type 1)
Homo sapiens, ChEA3 tissue library, adipose

Content: genes co-expressed with the factor in samples of this tissue

Co-expressed genes (300):
PNISR DDX17 ARGLU1 SRSF11 DMTF1 LUC7L2 POLI SENP7 ZNF224 GOLGA8N OGA LUC7L3 SLC25A27 ZDHHC17 NEK3 RNPC3 RBM26 RIMKLB NKTR ZNF83 ZNF33A EZH1 ZRANB2 PCMTD2 ANKRD29
THOC1 TIA1 RNF146 ABCA5 N4BP2L1 CCDC191 ZNF326 CD46 RCOR3 CCNT2 ZNF662 PHF10 WSB1 UACA USPL1 TENM1 ATG14 SF3B1 FNBP4 ANAPC4 PLEKHH2 KLHL3 ANKRD10 GPRASP1 GATAD1
FBXO3 RRN3P1 PCMTD1 MYSM1 AGO4 TTC14 ZNF204P NHLRC3 SRSF5 ZNF700 CCDC82 CARD8 NR1D2 CCDC39 NR2C1 KLF8 YTHDC1 GOLGA8J DDX42 GOLGA6L5P ZBTB14 CCDC14 ZNF84 SELENOP ERCC5
PPP4R1L MFSD8 DSC2 DPY19L2P1 TARBP1 RBM5 EPB41L2 DSG2 CSDE1 PRPF3 CEP57 U2SURP SH3BGRL2 AMY2B EIF4E3 ENPP4 DPY19L2 PPWD1 FRA10AC1 REV1 EFCAB14 DDHD2 CREBZF GOLGA8A CRBN
RP11-488L18.4 MTURN ZNF182 CLK1 MASP2 ADGRF5 PRP4K NOVA1 STX7 SUN1 OGT TRIM52 LRRCC1 KLHDC1 IKZF5 FOXJ3 HNRNPH1 ADGRL4 TBC1D15 CNTNAP3B PRPF38B ABLIM1 SESTD1 DYNC1LI2 DENND11
SPARCL1 SFPQ FYRD1 GHR AHSA2P ZMYM6 IMPG1 AFDN FAM107B ADAM22 TRMT13 CRYGS LRCH1 ZNF266 LIMA1 RSRC2 MYCT1 MT-ND1 KAT2B CALCOCO2 SNX1 CPSF6 DGKE MTUS1 KMT5B
RGPD6 PECAM1 GABPA CEP126 LVRN TXNIP CFAP44 AC069282.6 POGZ ZDHHC21 ATP8A1 COL25A1 RBM25 PDE6C GSAP TENT2 ZNF10 TMEM150C ZNF25 SLC25A36 RP11-693N9.2 FCHO2 RNF38 ZMYND11 WWP1
MSS51 UPF3B PAXBP1 PARM1 PLSCR4 RNF180 ZNF514 VAMP4 PER3 NPHP3 MBTD1 GOLGA8B KHDC4 GIMAP8 N4BP2L2 STX16 ZNF449 PPM1A CCDC68 ZNF736 CEP120 ALDH1A1 C6orf141 PEX1 ECM2
SAP30L GIMAP2 CEP95 MTF2 PLEKHF2 ABCA11P TMEM168 ANGEL2 RBBP6 SKAP2 ZC3H11A HMGB1 KDM3A SENP6 PTBP2 CAT CYYR1 GIMAP6 FBXL3 PALMD ZNF441 METTL14 TEK RBL2 RGS22
FGL2 CRYZL1 ITGA1 USP4 AQP7 GPR160 FAM13C LPAR6 ALG13 KLF11 ATOSA RP11-517P14.7 THUMPD1 HNRNPH3 GPBP1L1 OSBPL9 GIMAP5 UPF3A TMEM50B ARHGAP19 HP1BP3 MYO5C RNF19A MARF1 CCDC50
SERINC1 ARHGEF6 CREBL2 PCDHB4 LDB2 CDRT4 LRRC8C GIMAP7 SLC60A1 TTC32 ALG10B BNIP2 RABL3 IRAG2 PNN NR2C2 FIGN HNMT CD2AP FMO2 LRRC70 SYCP2 NOSTRIN RBM17 ITSN2
SEPSECS ADAT2 MYO6 RBM6 MGAT4A MAGOH2P PRKCH ZNF24 HLA-E ZC3H7A PABIR2 RGL4 CALM1 PIK3CB ZNF540 STAT5B KLHL14 FAM13A TACC1 C2CD5 NIPSNAP3B TM4SF18 IGIP FLI1 AGTPBP1
